# regulation of membrane protein ectodomain proteolysis

Organism: Macaca mulatta
Source: Gene Ontology annotations
Aspect: biological process
Evidence codes: IEA electronic annotation

Any process that modulates the frequency, rate or extent of the proteolytic cleavage of transmembrane proteins and release of their ectodomain (extracellular domain).

Genes annotated directly (3):
- TSPAN15 (tetraspanin 15): involved in, IEA
- TSPAN17 (tetraspanin 17): involved in, IEA
- TSPAN5 (tetraspanin 5): involved in, IEA

Further genes annotated to more specific terms (17):
- ADAM8 (ADAM metallopeptidase domain 8)
- ADRA2A (adrenoceptor alpha 2A)
- APOE (apolipoprotein E)
- IFNG (interferon gamma)
- IL10 (interleukin 10)
- IL1B (interleukin 1 beta)
- NRDC (nardilysin convertase)
- PACSIN3 (protein kinase C and casein kinase substrate in neurons 3)
- PTPN3 (protein tyrosine phosphatase non-receptor type 3)
- SNX33 (sorting nexin 33)
- SNX9 (sorting nexin 9)
- TIMP1 (TIMP metallopeptidase inhibitor 1)
- TIMP2 (TIMP metallopeptidase inhibitor 2)
- TIMP3 (TIMP metallopeptidase inhibitor 3)
- TIMP4 (TIMP metallopeptidase inhibitor 4)
- TNF (tumor necrosis factor)
- TNFRSF1B (TNF receptor superfamily member 1B)

Identifier: GO:0051043
Parent terms: is a regulation of proteolysis; is a regulation of protein catabolic process
Regulates: regulates membrane protein ectodomain proteolysis
Child terms with annotated genes: positive regulation of membrane protein ectodomain proteolysis (11); negative regulation of membrane protein ectodomain proteolysis (6)
